# NtcA-4 iModulon

Organism: Synechococcus elongatus PCC 7942
Source: iModulonDB, dataset elprecise300
Method: independent component analysis of an RNA expression compendium
Expression variance explained: 2.40%

Member genes:
- Synpcc7942_0836
- Synpcc7942_0837
- Synpcc7942_0838
- Synpcc7942_0839
- Synpcc7942_1033
- Synpcc7942_1034
- Synpcc7942_1082
- Synpcc7942_1153

Category: uncharacterized
